microRNA set: keratinocyte proliferation
Species: Mus musculus
Database: miEAA, miRPathDB GO Biological process mature

microRNAs (12):
- mmu-miR-135b-5p
- mmu-miR-23b-3p
- mmu-miR-582-5p
- mmu-miR-135a-5p
- mmu-miR-23a-3p
- mmu-miR-532-5p
- mmu-miR-449b
- mmu-miR-449a-5p
- mmu-miR-34a-5p
- mmu-miR-511-5p
- mmu-miR-34c-5p
- mmu-miR-449c-5p
